Compound: GNF-PF-4992
Species: Homo sapiens
Database: DGIdb

Targets (4):
- BAZ2B (bromodomain adjacent to zinc finger domain 2B): DTC
- CBX1 (chromobox 1): DTC
- EHMT2 (euchromatic histone lysine methyltransferase 2): DTC
- KDM4A (lysine demethylase 4A): DTC
